Disease: cone dystrophy 4
Species: Homo sapiens
Database: GenCC gene-disease validity submissions
Identifier: MONDO:0013129

Genes (1):
- PDE6C (phosphodiesterase 6C): strong (autosomal recessive, Ambry Genetics); strong (autosomal recessive, Labcorp Genetics (formerly Invitae)) PMID:19887631 PMID:21127010; definitive (autosomal recessive, G2P); strong (autosomal recessive, PanelApp Australia) PMID:19615668 PMID:30080950
